Organism: Homo sapiens
Source: Probes & Drugs

Targets (5):
- BMX (BMX non-receptor tyrosine kinase): covalent
- BTK (Bruton tyrosine kinase): inhibitor; covalent; biochemical pActivity 9.0; cellular pActivity 8.02
- EGFR (epidermal growth factor receptor): covalent; biochemical pActivity 6.13; cellular pActivity 6.13
- ITK (IL2 inducible T cell kinase): biochemical pActivity 7.26
- JAK3 (Janus kinase 3): covalent; biochemical pActivity 5.81; cellular pActivity 5.81

Compound: CNX-774
